Cell type: Macrophage, Sciatic nerve
Species: Mus musculus
Database: CellMarker 2.0
Cell Ontology: CL:0000235
Papers: Mesenchymal Precursor Cells in Adult Nerves Contribute to Mammalian Tissue Repair and Regeneration. Cell stem cell 2019 (PMID 30503141) | Satellite glial cells promote regenerative growth in sensory neurons. Nature communications 2020 (PMID 32994417) | Analysis of the immune response to sciatic nerve injury identifies efferocytosis as a key mechanism of nerve debridement. eLife 2020 (PMID 33263277) | Pathogenic TNF-α drives peripheral nerve inflammation in an Aire-deficient model of autoimmunity. Proceedings of the National Academy of Sciences of the United States of America 2022 (PMID 35058362)
Tissue: Sciatic nerve
Condition: normal

Marker genes (8):
- Cd14 (CD14 antigen): experiment (PMID 35058362)
- Aif1 (allograft inflammatory factor 1): experiment (PMID 30503141, 33263277)
- Itgam (integrin alpha M): experiment (PMID 33263277)
- Lyz2 (lysozyme 2): experiment (PMID 35058362)
- Fcgr1 (Fc receptor, IgG, high affinity I): experiment (PMID 35058362)
- Adgre1 (adhesion G protein-coupled receptor E1): reported as Emr1; experiment (PMID 30503141, 33263277, 35058362)
- Tcf12 (transcription factor 12): experiment (PMID 32994417)
- Cd68 (CD68 antigen): experiment (PMID 32994417)
